Organism: Homo sapiens
Source: Enrichr library DGIdb Drug Targets 2024
Set type: protein targets of a drug or compound
Resource: https://dgidb.org/

Genes (19):
UGT1A7, UGT1A10, UGT1A8, YES1, OR2B11, PDGFRB, BRAF, HIF1A, CD274, ABCG2, UGT1A9, PDGFB, VHL, KDR, ABL1, KIT, FLT4, TP53, FLT1

Gene set: AXITINIB
